Gene list: GOBP_N_TERMINAL_PROTEIN_AMINO_ACID_ACETYLATION
Species: Mus musculus
Database: MSigDB 2026.2.Mm, GO biological process
Description: N-terminal protein amino acid acetylation
Exact source: GO:0006474

Members (9):
- Kat2b (K(lysine) acetyltransferase 2B)
- Naa11 (N(alpha)-acetyltransferase 11, NatA catalytic subunit)
- Naa80 (N(alpha)-acetyltransferase 80, NatH catalytic subunit)
- Aanat (arylalkylamine N-acetyltransferase)
- Naa20 (N(alpha)-acetyltransferase 20, NatB catalytic subunit)
- Crebbp (CREB binding protein)
- Naa50 (N(alpha)-acetyltransferase 50, NatE catalytic subunit)
- Ep300 (E1A binding protein p300)
- Naa60 (N(alpha)-acetyltransferase 60, NatF catalytic subunit)
